# Peritoneal Fibrosis

Organism: Mus musculus
Source: Rat Genome Database disease ontology annotations
Evidence codes: IDA direct assay; IEP expression pattern; IMP mutant phenotype; ISO sequence orthology

Disorder characterized by a wide range of structural changes in PERITONEUM, resulting from fibrogenic or inflammatory processes. Peritoneal fibrosis is a common complication in patients receiving PERITONEAL DIALYSIS and contributes to its gradual decrease in efficiency.

Genes annotated directly (18):
- Ace (angiotensin I converting enzyme): treatment, IMP PMID:19270231; ISO PMID:15770604
- Ager (advanced glycosylation end product-specific receptor): treatment, ISO PMID:19759273
- Ccl2 (C-C motif chemokine ligand 2): treatment, IEP PMID:23032084
- Ccn2 (cellular communication network factor 2): treatment, ISO PMID:32585450
- Col3a1 (collagen, type III, alpha 1): disease progression, ISO PMID:12691502 | treatment, ISO PMID:12911538
- Dnmt1 (DNA methyltransferase 1): ISO PMID:25256793
- Ern1 (endoplasmic reticulum to nucleus signalling 1): treatment, ISO PMID:31836774
- F10 (coagulation factor X): ISO PMID:19458308
- F3 (coagulation factor III, tissue factor): ISO PMID:19458308
- F5 (coagulation factor V): ISO PMID:19458308
- Fgf10 (fibroblast growth factor 10): IEP PMID:31431501 | treatment, IMP PMID:31431501
- Pecam1 (platelet/endothelial cell adhesion molecule 1): IDA PMID:22101032
- Serpinc1 (serine (or cysteine) peptidase inhibitor, clade C (antithrombin), member 1): treatment, ISO PMID:18458955
- Serpine1 (serine (or cysteine) peptidase inhibitor, clade E, member 1): ISO PMID:25530106
- Serpinh1 (serine (or cysteine) peptidase inhibitor, clade H, member 1): disease progression, ISO PMID:12691502 | treatment, IEP PMID:15458466; ISO PMID:12911538; ISO PMID:32585450
- Tgfb1 (transforming growth factor, beta 1): ISO from CTD PMID:17199790 | treatment, ISO PMID:28190234
- Tnfaip6 (tumor necrosis factor alpha induced protein 6): treatment, ISO PMID:22912904
- Xbp1 (X-box binding protein 1): treatment, ISO PMID:31836774

Identifier: DOID:9002488
Synonyms: Encapsulating Peritoneal Scleroses; Encapsulating Peritoneal Sclerosis; Peritoneal Fibroses; Peritoneal Fibrosing Syndrome; Peritoneal Fibrosing Syndromes; Peritoneal Scleroses
Parent terms: is a Fibrosis; is a Peritoneal Diseases
